Organism: Gallus gallus
Source: Gene Ontology annotations
Aspect: biological process
Evidence codes: IEA electronic annotation

Genes annotated directly: involved in, IEA (4):
CHD7 SMCHD1 ALDH1A3 MSX1

Further genes annotated to more specific terms (3):
- PROX1 (prospero homeobox 1)
- SIX5 (SIX homeobox 5)
- STRA6 (stimulated by retinoic acid 6)

GO term: nose development
The process whose specific outcome is the progression of the nose over time, from its formation to the mature structure. The nose is the specialized structure of the face that serves as the organ of the sense of smell and as part of the respiratory system. Includes the nasi externus (external nose) and cavitas nasi (nasal cavity).
Identifier: GO:0043584
Synonyms: nasus development
Parent terms: is a sensory organ development; part of respiratory system development
Child terms with annotated genes: olfactory placode formation (2); nose morphogenesis (1)
